Gene list: agonistinduced
Species: Homo sapiens
Database: Harmonizome dataset GeneRIF Biological Term Annotations
Set type: biological term
Association: gene-biological term associations from literature-supported statements describing functions of genes
Measurement: association by literature curation

Genes (95):
PLD2 CSNK1A1 STIM1 PRKACA GP6 RXRA NCOR1 F2RL3 ARHGEF12 ADRB1 FPR2 CHRNA4 OCRL DRD3 ESR1 ITGA2B GTF2I MPIG6B AKAP12 P2RY2 CAMP HTR2B NOS3 PRKCA AKAP5
VWF MAPK3 P2RX1 ARRB2 PLD1 FPR1 PRKCH SPP1 BDKRB1 ARR3 TRPM2 RAC1 ADRB2 GP5 CD40LG ARRB1 NOX1 HDAC3 HCAR2 BDKRB2 AGTR1 SEMA3A MRGPRX2 OPRK1 GRM1
DGKQ GRK2 PTGER4 ADAM17 ARHGEF11 RAPGEF3 TRAF2 SRC TACR1 ITGB3 FPR3 ESR2 TLR2 AR HRH2 GPSM3 MAPK7 TRPA1 F2R ADRA1A RACK1 P2RY12 F3 TBXA2R GNAQ
EGFR ATP2A2 TRPC3 VASP CNR1 ITPR1 PLCG2 HTR3A PLCG1 CD40 GPR17 PRKCE TRPV1 VIPR1 ITPR3 CLEC1B P2RY1 CHRM1 GHSR MTNR1B
